Organism: Homo sapiens
Source: miEAA, NPInter precursor

microRNAs (6):
- hsa-mir-148a
- hsa-mir-148b
- hsa-mir-196a-2
- hsa-mir-29c
- hsa-mir-411
- hsa-mir-98

microRNA set: UTY
